monosaccharide transmembrane transporter activity
Mus musculus, Gene Ontology annotations

Enables the transfer of a monosaccharide from one side of a membrane to the other.

Identifier: GO:0015145
Parent terms: is a sugar transmembrane transporter activity
Child terms with annotated genes: L-ascorbate:sodium symporter activity (2); hexose transmembrane transporter activity (21); L-ascorbic acid transmembrane transporter activity (2)
Aspect: molecular function
Evidence codes: ISO sequence orthology

Genes annotated directly (1):
- Slc2a3 (solute carrier family 2 (facilitated glucose transporter), member 3): enables, ISO

Further genes annotated to more specific terms (22):
Slc23a1, Slc23a2, Slc2a1, Slc2a10, Slc2a12, Slc2a2, Slc2a4, Slc2a5, Slc2a7, Slc2a8, Slc2a9, Slc45a1, Slc45a2, Slc5a1, Slc5a10, Slc5a11, Slc5a2, Slc5a3, Slc5a4a, Slc5a4b, Slc5a9, Slc60a2c
